Set: MP_ABNORMAL_RIGHT_LUNG_ACCESSORY_LOBE_MORPHOLOGY
Species: Mus musculus
Database: MSigDB 2026.2.Mm, Mammalian Phenotype Ontology
Description: any structural anomaly of the right lung lobe which lies against the diaphragm and has a considerable volume residing in the left hemi-thorax
Exact source: MP:0009571

Members (5):
Adamts18, Adcy9, Gli2, Gli3, Zfpm2
